# proline:sodium symporter activity

Organism: Macaca mulatta
Source: Gene Ontology annotations
Aspect: molecular function
Evidence codes: IBA biological aspect of ancestor; IEA electronic annotation

Enables the transfer of a solute or solutes from one side of a membrane to the other according to the reaction: proline(out) + Na+(out) = proline(in) + Na+(in).

Genes annotated directly (3):
- SLC6A15 (solute carrier family 6 member 15): enables, IBA; IEA
- SLC6A20 (solute carrier family 6 member 20): enables, IBA; IEA
- SLC6A7 (solute carrier family 6 member 7): enables, IBA; IEA

Identifier: GO:0005298
Synonyms: sodium/proline symporter activity
Parent terms: is a amino acid:sodium symporter activity; is a organic acid:sodium symporter activity; is a carboxylic acid transmembrane transporter activity
